# hsa-miR-1275

Organism: Homo sapiens
Source: DIANA-TarBase v9

Targets supported by HITS-CLIP (14):
- COX6B1 (cytochrome c oxidase subunit 6B1)
- EP300 (EP300 lysine acetyltransferase)
- C5orf24 (chromosome 5 open reading frame 24)
- SKI (SKI proto-oncogene)
- GOLGA3 (golgin A3)
- TRIP12 (thyroid hormone receptor interactor 12)
- CSF3 (colony stimulating factor 3)
- PRKDC (protein kinase, DNA-activated, catalytic subunit)
- PFKFB3 (6-phosphofructo-2-kinase/fructose-2,6-biphosphatase 3)
- ZNF281 (zinc finger protein 281)
- POLD2 (DNA polymerase delta 2, accessory subunit)
- RAD54L2 (RAD54 like 2)
- TAX1BP1 (Tax1 binding protein 1)
- EGR1 (early growth response 1)

Targets supported by HITS-CLIP, PAR-CLIP (4):
- BAZ2A (bromodomain adjacent to zinc finger domain 2A)
- GATAD2B (GATA zinc finger domain containing 2B)
- PHC2 (polyhomeotic homolog 2)
- SRRM2 (serine/arginine repetitive matrix 2)

Targets supported by PAR-CLIP (858):
TM9SF2, MAP2K4, SKAP2, MYO6, TMEM256, AP1G1, SP2, KCNK9, TRA2B, PTGR3, ZDHHC7, POU2F2, DYRK1A, HIP1, ZNF208, TP53INP1, CTSC, MGAT5, ZSCAN25, MLLT10, CANX, CDK16, NEDD4L, XRCC5, SACS,
FITM2, UTP23, CDC25A, TOMM22, MAPDA, PALM2AKAP2, ZMPSTE24, UBE2E1, AKT2, MEF2D, TTLL4, NOP56, MDGA2, HOMEZ, SPRED2, FBN1, LCOR, TLK1, TENT2, SOCS4, SP110, AP3D1, DCP1A, ZNF460, PLCXD1,
ZNF275, CDC42, EEF1E1, PIK3C2B, SEC16A, MFAP3, SEMA4B, RITA1, LATS1, ZDHHC20, CASP3, SELENOT, CBX6, SCIMP, CDK17, FUS, PPP3CA, ZNF676, WDR45B, ZNF93, MTMR9, SART3, FEM1B, POU2F1, POU4F2,
KIF3B, PPP1CC, TTC23, SLC41A1, ENAH, BIRC2, LUC7L2, EIF2AK1, EPB41L4A, RRAGD, GNL1, RHOF, IQSEC1, PNPO, ENC1, RIMOC1, METTL16, PPIF, SH2B3, GOLGA1, UBAP2L, SRPRA, CFLAR, DENND1B, RAB14,
NR3C1, HECTD1, BCL7A, CSNK1G1, MGA, MT-ND4, RLF, PAFAH1B1, HNRNPR, ASCC3, CCDC88C, SKP2, RHOBTB3, SNRNP200, ORMDL3, RERE, KCNN3, KIF2A, ZNF107, MPZL1, MEX3A, MED13, BAX, DERL1, MRPL37,
NUP160, LY75, SLC35A4, RBM12, UBN2, GRAMD1B, PTAR1, LAMP1, CNOT6, CCNL1, SSR2, CFL1, DDX3X, TNRC6B, ADAR, MAGEC1, FBXO8, MRPL39, IQGAP3, NCALD, TAF9, STK38, ARID1A, CNEP1R1, FAM135A,
PGP, ZNF526, PIP5K1B, IFNAR1, SEMA7A, FOXP2, WIPF2, MT-CYB, NDRG1, ATP6V1A, THOC2, TRAPPC14, RFC2, NDFIP1, NSMCE3, C1GALT1, ANGEL1, CHMP7, EPC1, BCL2L11, EEIG2, SLC37A1, ATF7, KDM7A, FOLR2,
FOXK2, HUWE1, YTHDF2, CSE1L, ZBTB34, KMT2D, SH3PXD2A, ASPM, SRCAP, CCL4, ZNF207, UBR5, HIPK1, BEGAIN, SDHAF1, CLIP1, SLC44A1, SPRING1, DSE, ANXA11, RRP8, NDUFA7, NAIF1, ARRDC3, WASHC5,
ZNF493, SPAST, GSTK1, ZBTB20, EIF4ENIF1, CHRAC1, EIF1AD, E2F7, LGALS1, SRSF4, EIF1AX, SNX12, AHR, RABGAP1, ANKS1A, HCCS, NME1, ST6GAL1, SS18, RPAP3, NELFCD, METTL21A, CYTIP, ZNF737, NAP1L4,
CBLL1, INTS6L, MYO18A, PYGO2, MED7, ADIPOR1, PROSER1, MACC1, FGD3, SMARCAD1, SRPRB, PRRC2A, GTPBP10, MIDN, STK24, MED13L, BSG, MYO1C, BCAT1, ZBTB39, ZW10, ANKRD40, L3MBTL2, ZNF484, EHBP1,
GNL3, ZCCHC3, SPECC1L, RNF214, ASH1L, INPP1, PAQR3, EGR2, REST, CD200R1, SAMSN1, SLC11A2, NOTCH2, ZNF543, INKA2, MCU, TATDN2, PHLDA3, EIF4A3, ILF3, PELI1, RBAK, ATRN, MBNL1, EXOC2,
OSBPL7, ATF7IP, KMT2C, WASF2, MDH2, YWHAE, SYNCRIP, IRF4, FZD7, SLC7A5, DNAJC18, ZBTB10, UBE2K, NFIB, AZIN1, CD48, POGZ, TRAM2, ZNF66, RMND5B, U2AF2, RPA1, PRDM15, TNPO1, NRBP1,
KDM2A, ARF3, TRIM4, IL16, TSC22D3, DMXL1, UBE2Q1, SLC31A1, GUCY1A1, FOXN2, FAM117A, DDHD1, NF2, LDLR, TAPBP, PNP, AFTPH, PPHLN1, NKIRAS1, MAPK6, MBD4, TMBIM6, POR, C5orf15, GAS2,
PAQR8, SP140L, STK35, SMPD1, LARP1, ST3GAL2, SLU7, PURB, MAP7D1, MT-ND1, PIAS1, PRDM1, ATXN1, ZP4, POLH, TMEM156, SYT1, IFT46, CCNT1, HERC1, MMP24OS, SERTAD2, MINDY1, PLP2, PGRMC2,
PARP1, OCRL, TONSL, EIF5, DDHD2, MT-ND5, RBM23, USP42, ADAM17, SERINC3, LEF1, DIP2A, SRRM1, ATXN7L3B, FEM1A, PICALM, PFN1, SEC31A, FBXW11, NUP153, CRIPT, KMT2E, SHC1, SLC71A1, E2F8,
STK26, UBP1, CEP68, EHMT1, MRFAP1L1, SNX3, RAPGEF6, MRPL19, MKNK2, IRF1, MED8, CALCOCO2, SPART, MTPN, NECAP1, AMMECR1L, PHLDB2, RNASEH2B, OR2AE1, RORA, MT-ND4L, LATS2, GTF2F1, NDUFA12, CADM1,
TAOK2, RNF113B, FKBP1A, MPEG1, NFAT5, TAGLN2, PKM, RHEBL1, XIAP, BCL9, CTIF, ELP1, TARDBP, H2BC4, UBE2D2, POLR2B, MYLIP, SLC67A2, CCNK, SMAD3, ABL2, HOXA1, SF3A3, SGTA, SERPINB9,
FRY, COPS2, TRAM1, NDUFS2, TSG101, FBXO42, LNPEP, STX12, FUNDC2, LRRC59, ZNF675, WDR3, TSPAN31, EPG5, SOX12, TSPAN12, KIF20B, TSC1, HSDL1, SPIN3, HOOK3, RAB11A, MDM2, REL, TMEM41A,
GPS2, CPSF7, SUPT16H, PELP1, TTC33, POLDIP2, ANAPC7, ZNF620, SETX, CDC73, C3orf52, LMTK2, SP1, SINHCAF, ZNF200, RAD23B, WASL, TRIM38, ENTPD7, ZDHHC3, RIC1, IARS1, SH3BP5L, ANP32E, NSF,
POLR1G, APOBEC3G, USP31, RAF1, AKAP10, AHCYL2, EIF4A1, DTL, NCOA2, ZNF410, CSTB, HELB, ACIN1, MXD1, GNB1, PARP12, ACSL3, DDOST, CNR2, THYN1, RNF41, CAND1, STX11, PANK4, NSD1,
MCUR1, STK38L, TCF7L2, LDB1, HMCN1, CLK3, CREBRF, CPEB4, FLOT2, MT-ND3, TET2, DCTN4, MTF1, IER5, ZNF717, CPNE3, SUCO, ZBTB18, EIF2A, IK, TNKS, PRDM4, NEK2, BLTP3B, PSMB5,
LAT2, FRS2, KIAA0753, NFKB2, HNRNPU, ZMIZ1, LCMT2, NHSL1, PAICS, ADO, DNAJC13, YES1, GSK3B, FAAP20, FLCN, ZNF891, SPEN, ERCC4, PRKAB2, ANKRD52, ZNF221, CCDC93, MRS2, RPL13A, ZNF609,
ILRUN, WNK1, TAB3, DNAJA2, ARPC5L, SACK1G, NAGA, PPP6R3, USP22, KIF5A, GGA2, TPP1, AEN, RANBP2, ABHD2, TMC6, KCTD3, CNOT1, PIP4P1, PLK4, GSTP1, RBM26, DNAAF2, ABHD14B, WDFY1,
MDC1, LRCH3, ZFC3H1, GREM2, TMEM106A, ENTPD1, HSP90AB1, VCPIP1, TPP2, SLC30A8, LTAP1, CSNK2A2, ANKRD13C, ZFP36L1, TET1, DUSP2, ANKRD17, BLOC1S6, PODXL, PISD, EIF3A, NBN, CPEB3, AKAP11, GLCCI1,
SIN3A, FKBP4, CBFA2T2, ZNF32, PRR14L, MUC16, ZMYM3, PPP2R2A, CCND2, WDR59, MAK16, UBE2A, CNOT4, TTF2, SESN3, SF3A1, MT-ND2, RBM22, KCNG1, SLC16A6, MCL1, SNX27, PAPOLA, SIK2, PCM1,
CLIC1, STAU2, SETD5, EML4, ZNF714, UBE2S, LAP3, ZNF724, ADAM10, HSPA4L, CLPX, CYB5D1, NAA60, ASXL1, ARL15, CEP95, AFF4, SMG7, PBX3, TAB2, PDE6D, PTOV1, DPP9, BCORL1, KDM5A,
FBRS, EID2, ADK, ATL3, MCMBP, HJURP, SFPQ, RAC2, PLD6, CBL, TET3, CHD9, RAD50, RNF111, ELAVL1, WDR13, RTL6, KPNA1, ALMS1, ARIH1, CYREN, RBPJ, CCNY, ABCF2, FOXJ3,
CAMSAP2, ZNF91, PHB2, TJAP1, TSLIG3A, IL6ST, PRAF2, HAPSTR1, CASTOR1, SSH2, PXN, TAOK1, SLC16A1, ABI2, USP49, INTS2, CITED2, ZNF600, MRPL42, IPO4, F8A1, ABITRAM, ZC3H18, E2F5, ZKSCAN1,
NANOS1, CHP1, LYRM7, HELZ, COPG1, ADD3, TMEM50A, SBNO1, PNO1, CPSF6, IGF2R, VMA12, C19orf25, UBE2G1, FUCA1, TGIF2, PLEK, PRCC, MAPKAP1, MSANTD4, PDCD11, QKI, TIMM10B, DAP3, LRRC8B,
NDUFA11, CLIC4, ANP32A, ACVR2A, TRIB1, PCBP1, DYRK1B, MTDH, CCNL2, SASS6, ADIPOR2, ANXA7, ZNF124, APBB1, SEC24C, MEF2A, POLD3, IGF2BP3, SLC7A1, GIGYF1, PRPF8, CYB5R3, PARP14, VAPA, EPHA5,
SH3GL1, FBXO21, ZBTB4, IRAK1, SLC16A7, PSMD5, LDAH, G3BP2, ARHGEF18, INO80D, FAHD1, CSDE1, RIPOR1, TIGAR, PAN3, FOXK1, ZBTB38, PTPN23, LOC128125822, PARD6G, RAB5B, LCP1, TMEM209, CEP44, RALGAPA1,
ZNF134, CAD, DEGS1, IL2RB, RBBP8, ZNF626, SLAMF7, GFM2, OAS3, DNTTIP1, RFX7, PLEKHF2, GPBP1, CCDC32, GEMIN2, TMED4, AGO2, CRKL, FAM217B, SEC13, STRN, KPNA3, ZNF678, MAML2, MACROH2A1,
TNRC6A, GHITM, TMED2, STRN4, PPP1R10, KAT2A, CD164, GATM, KDM6B, MTCL2, NDE1, IGF2BP2, IPO8, PSME4, HMG20A, PDP2, YEATS2, E2F4, TMEM168, SLC7A11, ZDBF2, HDHD2, FAM222B, MGST1, HNRNPAB,
LRRC47, KLHL28, PABPC4, AAR2, STEAP2, NRDC, MARS2, SEC24D, GSK3A, BTF3L4, SMIM13, CD226, KDM2B, EIF4G2, CLP1, REV3L, SLC5A3, AP2A1, PAK5, TTC5, GTF3C4, NDUFAF6, WDPCP, UXT, HYCC2,
GGA1, PIGG, MID1IP1, URM1, DYNC1LI2, UTP4, ZFHX3, ITGA6
